thymic medullary epithelium
Homo sapiens, Harmonizome dataset TISSUES Text-mining Tissue Protein Expression Evidence Scores

Set type: tissue
Association: protein-tissue associations from automated text-mining of biomedical literature
Measurement: association by text-mining

Genes (95):
AIRE, FOXN1, LTBR, PRSS16, CD4, RELB, CD80, EGLN2, PSMB11, TRAF6, ATF7IP, CD40, CHRNA1, FOXP3, LY6E, CSF2RB, CD40LG, RAG2, CCR7, FBF1, CLDN4, TBCA, INS, MYL9, CCL22,
TNFRSF11A, ICA1, LAMA4, H3-7, ZBTB7A, H3-3B, H3-3A, CTSV, BATF3, PRKDC, CCL21, TRAC, XCR1, TLR8, HLA-E, XCL1, GCM2, CIITA, IVL, G6PC2, ELF5, HOXA3, CD69, IRF8, COL2A1,
SPIB, CD53, TLR1, GUCY2D, ALYREF, SP100, CCNT1, ZNF185, LTA, DGCR8, BCL3, EYA1, ELF3, MLANA, PAX9, IFNAR1, SP3, DAXX, KRT17, HLA-G, STAT1, HLA-DMA, NMT1, CTLA4, GAD1,
RIPK4, OPA1, CDK9, CDR1, ETS2, CD55, STAT6, PHYH, RHOB, CCL25, HLA-B, CD59, UBE2S, FGF7, MAP2K4, IL2RG, PPP1R14A, SDHB, TLR6, MYH9
